ZNF783 human tf ARCHS4 coexpression
Homo sapiens, Enrichr library ARCHS4 TFs Coexp

Set type: genes whose expression correlates most with the named gene across public RNA-seq samples
Resource: http://amp.pharm.mssm.edu/archs4

Genes (299):
ABCA7 ACIN1 ADAR ADCY7 AFG3L1P AGGF1P8 AHSA2P AKAP17A AKNA ANAPC2 ANKRD13D ANKZF1 ANO9 ANOS2P ARAP1 ARHGAP27 ARHGAP30 ARHGAP4 ARHGAP45 ARHGEF1 ATG2A ATP2A3 AXIN1 BICRA BRD2
BTN3A1 CACYBPP1 CALM1P1 CAMK4 CAPN15 CARD11 CARD9 CARMIL2 CCDC88B CCDC88C CCNL2 CD37 CD5 CD6 CDC42SE1 CDK5RAP3 CHCHD4P5 CHD3 CHMP7 CHPF2 CICP14 CIITA CLASRP CLK4 CNTNAP3P1
COP1 CORO7 CPNE4 CSK CSNK1G2 CSPG4P11 CT62 CTB-133G6.1 CTC-448F2.6 CTD-2114J12.1 CTD-2207O23.3 CTD-2244C20.1 CTD-3088G3.8 CUL9 CYBC1 CYTH1 CYTH4 D2HGDH DDI2 DDX51 DENND1C DENND4B DGKA DGKQ DHX38
DIP2A DNAH1 DNHD1 DNM2 DOCK2 DOCK8 EEF1A1P3 EHBP1L1 EIF2B5 EIF4A1P7 EML3 ENGASE ETS1 EVL FAAP100 FAM193B FAM53B FAM78A FASTK FBF1 FBRS FBRSL1 FCHO1 FCHSD1 FGD2
FGD3 FMNL1 GAK GGA3 GIGYF1 GIMAP5 GMIP GPSM3 GRAPL GRB2 GRK2 HCLS1 HDAC10 HLA-B HLA-DPB1 HLA-E HMGN1P24 HRH2 HSPA8P16 ICAM3 ICOSLG IKZF3 IL13 IL16 IL33R
IL4 IL4R INO80E ITGAL ITK JADE2 JAK3 JMJD7-PLA2G4B JOSD1 JUND KDM2A KLF13 KLF2 KLHL14 KMT2B KMT2D LENG8 LMF2 LRCH4 LRIG2 MAN2C1 MAP4K1 MAP4K2 MICAL1 MLLT6
MOB3A MROH5 MSL3 MTM1 MTND1P11 MYO15B MYO1G MYO9B NBEAL2 NBPF13P NCKAP1L NFATC1 NLRC3 NLRC5 NLRP1 NME9 NOP53 NSUN5P1 NUMA1 NUP210 OGFR OGT OSBPL7 P2RY10 PACS1
PARP10 PARP6 PARVG PCNX3 PCYOX1L PDE4DIPP1 PGGHG PHB1P20 PHKG2 PIEZO1 PIK3CD PIK3IP1 PILRB PITPNM1 PKD1P1 PLCB2 PLEKHM1P1 PPAN-P2RY11 PPM1M PPP1R12C PPP1R9B PPP6R1 PREX1 PRKD2 PRR12
PSD4 PSTPIP1 PTPN6 RAB43 RAB43P1 RABEP2 RASA3 RASAL3 RASGRP2 RASSF5 RBM33 REXO1 RFPL1 RHBDF2 RIPOR2 RNF13 RNF166 RNF44 RNPEPL1 RP11-115C21.4 RP11-226E21.4 RP11-488L18.4 RP11-514P8.6 RP11-564A8.8 RP11-958N24.1
RPL21P116 RPS10P18 RPTOR RUNX3 SARAF SBNO2 SDHCP2 SEMA4D SETD1B SF1 SGSH SH2B1 SH3BP2 SIPA1 SLAMF6 SLC12A9 SLC75A1 SNRNP70 SPMIP4 SRCAP SRRM2 STAG3L3 STAG3L5P STAT6 STK4
SUN2 SYMPK SYNE3 SYTL1 TAF1C TAP2 TATDN1P1 TBC1D10C TBC1D17 TCF7 TECPR1 TEP1 TEPSIN TMC6 TMC8 TMEM259 TMEM63A TNFRSF14 TNK2 TNRC18 TRABD TRAF3 TRAPPC14 TRAV1-2 TRAV26-2
TRAV35 TRBV4-2 TUBGCP6 TYK2 UBTF UVSSA VAV1 VN1R78P WAS WASH2P WASH5P WASH6P WDR81 XAB2 ZAP70 ZMIZ2 ZNF276 ZNF316 ZNF335 ZNF394 ZNF497 ZNF592 ZNF865 ZZEF1
